Organism: Macaca mulatta
Source: Gene Ontology annotations
Aspect: biological process
Evidence codes: IEA electronic annotation

Genes annotated directly: involved in, IEA (8):
- FUT7 (fucosyltransferase 7)
- LOC708732 (free fatty acid receptor 3)
- MZB1 (marginal zone B and B1 cell specific protein)
- NUCKS1 (nuclear casein kinase and cyclin dependent kinase substrate 1)
- OGT (O-linked N-acetylglucosamine (GlcNAc) transferase)
- RARRES2 (retinoic acid receptor responder 2)
- SESN3 (sestrin 3)
- VWA2 (von Willebrand factor A domain containing 2)

Further genes annotated to more specific terms (37):
BLVRB, C1QTNF12, CUL7, ENPP1, FBXW8, GKAP1, GRB10, GRB14, IGF2, INPP5K, INS, IRS1, KANK1, MSTN, NCK1, NR1H4, OSBPL8, PID1, PIP4K2A, PIP4K2B, PIP4K2C, PRKCD, PRKCQ, PRKCZ, PTPN1,
PTPN11, PTPRE, RBX1, RPS6KB1, SIRT1, SLC27A4, SNX5, SORL1, TNS2, TRIB3, UCN2, ZBTB7B

GO term: regulation of insulin receptor signaling pathway
Any process that modulates the frequency, rate or extent of insulin receptor signaling.
Identifier: GO:0046626
Synonyms: regulation of insulin receptor signalling pathway
Parent terms: is a regulation of signal transduction
Regulates: regulates insulin receptor signaling pathway
Child terms with annotated genes: negative regulation of insulin receptor signaling pathway (24); positive regulation of insulin receptor signaling pathway (13)
